ebf1
Homo sapiens, Harmonizome dataset GeneRIF Biological Term Annotations

early B-cell factor 1.  (NCBI Entrez Gene Database, 1879)

Set type: biological term
Association: gene-biological term associations from literature-supported statements describing functions of genes
Measurement: association by literature curation

Genes (10):
ESR2, EBF1, FAM167A, TNFSF13, PAX5, STAT5A, ATF5, TET2, IRF8, IKZF1
